Organism: Homo sapiens
Source: Enrichr library Rummagene signatures
Set type: gene sets mined from supplementary tables of open-access papers
Resource: https://rummagene.com/

Labelled up (302):
GBP3 EXTL1 CPPED1 LAMB3 CAMK2N1 IL33 CCDC9B CEACAM5 HSPG2 NYNRIN TNS1 AOX1 CAPG STX1B PSG3 TBC1D2 HTR1D PLA2G5 KRT6C FLT1 LBH LRRC32 CEMIP RGS9 MAFB
CCL2 CEACAM6 MUC3A KRT14 NPR1 ALPL GAS2L2 CD22 IGFL2 APOL1 WNT7A TIPE3 SYNM PODXL CD82 IFI27 FBLN5 ARHGEF3 TSPAN15 PSG6 TRIM55 KRT15 SEL1L3 PPL APOL3
KLHL29 SERINC2 C3 CFB PTGIR TMEM132E SH3BP5 APOD CHI3L1 TRIM29 CPA4 LOXL4 MN1 MMP2 ST3GAL1 KRT4 SFN CMKLR1 COTL1 SEC14L2 TAGLN MT1X TMCC3 SSTR2 S100A9
CCND1 SOX9 IGFL4 GSN HKDC1 LGALS9B CSDC2 TIMP2 ITGA11 ANGPTL4 DKK3 CEACAM1 ECM1 PSG9 NUPR1 EPAS1 TMEM217 TMEM217B FOXS1 KRT6B INPP5D FADS3 TNS3 ITPR3 PRSS23
DEPP1 RASSF4 CLSTN2 LCN2 MUC16 COL9A2 PIK3AP1 CLIC5 PDP1 LMCD1 CAPN11 ATOH8 COL13A1 OLFML2A DRAXIN KRT6A AFAP1L2 BDKRB2 TGFA SCNN1A NGEF FSTL1 ITGB3 ISLR KRT80
IGFL3 ROBO4 CYGB HRH1 S100A4 S100A16 IGFBP2 IFIT3 CX3CL1 THSD1 GRHL3 NID2 PDZK1IP1 LGALS9 PEAR1 GMPR LTBP2 ALDH2 ATP8B1 WNT6 KRT7 AXL FLNC ARSJ BEAN1
OXTR COL16A1 TNS4 SLCO2B1 CLU ITGAX NDRG1 NT5E UBA7 GBP2 PSG8 TMEM158 KRT5 CD274 KRT17 SPEG SCARA3 TRIM54 CRYBG2 TGM2 TIMP3 SH3TC1 F3 KLK5 SVIL
IFI27L1 PRAP1 PSG1 GBP1 SEMA5B AQP1 PSG4 AHNAK2 SNCG ABCA4 IL17RE SEMA7A VTN CAPN2 ADGRG1 CABLES1 UNC5B HSPB8 SH3PXD2A CTSB TRIM38 PLEKHG3 ATP6V1C2 RAC2 PIK3IP1
UBD RDH5 SPOCK1 NDRG4 APOL2 LGALS9C SCNN1B STING1 MICALL2 APOL4 ANO1 GLIPR1 MFAP4 LGALS3BP ADAMTS15 NIBAN2 FA2H LRRC15 CEACAM7 MMP24 TRABD2B PLEKHH2 ELF3 CYP4F3 SMAD3
LEFTY2 CRB2 PITPNM3 EBI3 KLHDC7A KIRREL1 CCDC136 COL5A1 S100A3 CD44 IL34 PI16 GFRA2 MMRN2 KLK10 GADD45A PSG7 ECE1 WSCD2 PLXNA2 VSTM2L HSPB3 PC TNFAIP2 SP100
IFI27L2 MT2A SLC7A8 COL18A1 SERPINE1 S100A14 NEURL3 S100A2 LFNG ARL4D FOLR1 SYTL1 NAV1 LAMC2 COL9A3 IGFBP4 ADORA1 IRF6 ALDH3B1 CITED4 PLCD3 ALPK2 ATG9B MUC3B MMP28
CACNA1G ITIH3 HR SLPI DES SOCS1 MYOF CLDN4 CYP4B1 NLRP1 MEST THSD4 ANO9 TNNT2 ECSCR TMOD1 IVL MEOX1 SAT1 SYNPO PRR9 MGLL LIPH MMP19 SLC2A12
HEG1 ENG

Gene list: PMC6361890-41467 2018 6958 MOESM5 ESM.xlsx-Genes Commonly up-regulated-Gene ID
Study: PMC6361890
